# GlpP iModulon

Organism: Bacillus subtilis 168
Source: iModulonDB, dataset modulome
Method: independent component analysis of an RNA expression compendium
Expression variance explained: 0.50%

Member genes:
- glpQ (BSU_02130): glycerolphosphate diester phosphodiesterase [Energy production and conversion]
- glpT (BSU_02140): glycerol-3-phosphate permease [Carbohydrate transport and metabolism]
- glpF (BSU_09280): glycerol facilitator [Carbohydrate transport and metabolism]
- glpK (BSU_09290): glycerol kinase [Energy production and conversion]
- glpD (BSU_09300): glycerol-3-phosphate dehydrogenase (menaquinone 7) [Energy production and conversion]
- manR (BSU_12000): transcriptional activator, PRD-type [Carbohydrate transport and metabolism]
- xylA (BSU_17600): xylose isomerase [Carbohydrate transport and metabolism]
- licH (BSU_38560): 6-phospho-beta-glucosidase [Carbohydrate transport and metabolism]
- licA (BSU_38570): lichenan-specific [[category|SW 1.2.2|PTS]], EIIA component [Carbohydrate transport and metabolism]
- bglH (BSU_39260): phospho-beta-glucosidase [Carbohydrate transport and metabolism]
- bglP (BSU_39270): beta-glucoside permease of the [SW|phosphotransferase systems|phosphotransferase system] [Carbohydrate transport and metabolism]
- bglA (BSU_40110): 6-phospho-beta-glucosidase)
- yyzE (BSU_40120): unknown

Regulator: GlpP
Category: Carbon Metabolism
Overlap with the known regulon: precision 38%, recall 100%
